Alpha-N-acetylglucosaminidase (NAGLU)
Therapeutic Target Database, successful target

Gene: NAGLU
Synonyms: UFHSD1; NAGLU; NAG; N-acetyl-alpha-glucosaminidase; Alpha-N-acetylglucosaminidase82 kDa form; Alpha-N-acetylglucosaminidase77 kDa form
Class: Glycosylase
EC number: EC 3.2.1.50
Function: Involved in the degradation of heparan sulfate.

Drugs by highest clinical status
Approved: N-Acetyl-D-glucosamine (activator)
Phase 1/2: ABO-101; BMN 250
